Organism: Drosophila melanogaster
Source: Gene Ontology annotations
Aspect: cellular component
Evidence codes: IDA direct assay

Genes annotated directly (6):
- Hira (hira): located in, IDA PMID:23408912
- mh (maternal haploid): located in, IDA PMID:25242033
- SMC6 (Structural maintenance of chromosomes 6): located in, IDA PMID:27288507
- wcd (wicked): located in, IDA PMID:19430468
- XNP (XNP): located in, IDA PMID:23408912
- yem (yemanuclein): located in, IDA PMID:23408912

GO term: germinal vesicle
The enlarged, fluid filled nucleus of a primary oocyte, the development of which is suspended in prophase I of the first meiotic division between embryohood and sexual maturity.
Identifier: GO:0042585
Synonyms: primary oocyte nucleus
Parent terms: is a female germ cell nucleus
